Organism: Homo sapiens
Source: miEAA, HMDD precursor

microRNAs (73):
- hsa-let-7a-1
- hsa-mir-125b-1
- hsa-mir-31
- hsa-mir-146b
- hsa-mir-148a
- hsa-mir-215
- hsa-mir-30c-2
- hsa-mir-194-2
- hsa-mir-29c
- hsa-mir-145
- hsa-mir-125b-2
- hsa-mir-124-2
- hsa-let-7e
- hsa-mir-155
- hsa-mir-210
- hsa-mir-146a
- hsa-mir-103a-1
- hsa-mir-141
- hsa-mir-99a
- hsa-mir-148b
- hsa-mir-378a
- hsa-mir-137
- hsa-mir-100
- hsa-let-7i
- hsa-mir-142
- hsa-mir-1-1
- hsa-mir-633
- hsa-mir-30c-1
- hsa-let-7d
- hsa-mir-27b
- hsa-let-7f-2
- hsa-mir-194-1
- hsa-let-7f-1
- hsa-let-7g
- hsa-let-7a-2
- hsa-mir-204
- hsa-mir-21
- hsa-mir-186
- hsa-mir-9-1
- hsa-mir-200b
- hsa-mir-499a
- hsa-mir-153-2
- hsa-mir-193b
- hsa-mir-199b
- hsa-mir-130b
- hsa-mir-124-3
- hsa-mir-208a
- hsa-mir-182
- hsa-mir-143
- hsa-let-7b
- hsa-mir-183
- hsa-mir-103b-1
- hsa-mir-193a
- hsa-mir-103b-2
- hsa-mir-124-1
- hsa-mir-96
- hsa-let-7a-3
- hsa-mir-18b
- hsa-mir-152
- hsa-mir-103a-2
- hsa-let-7c
- hsa-mir-200a
- hsa-mir-429
- hsa-mir-200c
- hsa-mir-196a-2
- hsa-mir-10b
- hsa-mir-34c
- hsa-mir-153-1
- hsa-mir-205
- hsa-mir-9-2
- hsa-mir-27a
- hsa-mir-625
- hsa-mir-9-3

microRNA set: Endometrial Neoplasms
